Organism: Xenopus tropicalis
Source: Gene Ontology annotations
Aspect: biological process
Evidence codes: IBA biological aspect of ancestor

Genes annotated directly (1):
- npff (neuropeptide FF-amide peptide precursor): involved in, IBA

GO term: acute inflammatory response to antigenic stimulus
An acute inflammatory response to an antigenic stimulus. An acute inflammatory response occurs within a matter of minutes or hours, and either resolves within a few days or becomes a chronic inflammatory response.
Identifier: GO:0002438
Parent terms: is a inflammatory response to antigenic stimulus; is a acute inflammatory response
